Organism: Homo sapiens
Source: Gene Ontology annotations
Aspect: cellular component
Evidence codes: IBA biological aspect of ancestor; IDA direct assay; IEA electronic annotation; IPI physical interaction; ISS sequence or structural similarity; TAS traceable author statement

Genes annotated directly (11):
- RHBDD1 (rhomboid domain containing 1): located in, ISS; IEA
- ERLEC1 (endoplasmic reticulum lectin 1): located in, IPI PMID:40593878; TAS
- ASGR2 (asialoglycoprotein receptor 2): located in, IDA (existence overlaps negative regulation of ERAD pathway) PMID:11408579
- SEL1L (SEL1L adaptor subunit of SYVN1 ubiquitin ligase): located in, IPI PMID:40593878
- EDEM3 (ER degradation enhancing alpha-mannosidase like protein 3): located in, TAS
- EDEM1 (ER degradation enhancing alpha-mannosidase like protein 1): located in, IDA PMID:23233672; TAS
- SYVN1 (synoviolin 1): is active in, IBA | located in, TAS PMID:21062743; IDA PMID:23233672; IDA (existence overlaps endoplasmic reticulum unfolded protein response) PMID:24478453; IPI PMID:40593878; 1 more
- SEC61B (SEC61 translocon subunit beta): located in, IDA (existence overlaps endoplasmic reticulum unfolded protein response) PMID:17707796; IEA
- FBXO6 (F-box protein 6): is active in, IBA | located in, IEA
- MAN1B1 (mannosidase alpha class 1B member 1): located in, IDA PMID:18003979; TAS PMID:21062743; TAS
- EDEM2 (ER degradation enhancing alpha-mannosidase like protein 2): located in, TAS

Genes annotated directly: located in, IEA (14):
AMFR, CALR, CANX, DERL1, ERN2, HERPUD1, MARCHF6, RNF103, RNF139, RNF185, RNF5, TRIM13, UGGT1, UGGT2

Complexes and other annotated entities (1):
- Luminal surveillance complex: located in, IPI PMID:40593878

GO term: endoplasmic reticulum quality control compartment
A subcompartment of the endoplasmic reticulum in which proteins with improper or incorrect folding accumulate. Enzymes in this compartment direct proteins with major folding problems to translocation to the cytosol and degradation, and proteins with minor folding problems to the ER, to interact with chaperon proteins.
Identifier: GO:0044322
Synonyms: ER quality control compartment; ERQC
Parent terms: is a cellular anatomical structure; part of endoplasmic reticulum
